Leukemia, Plasma Cell
Homo sapiens, Enrichr library DisGeNET

Set type: genes associated with a disease
Resource: https://www.disgenet.org

Genes (44):
- BCL10 (BCL10 immune signaling adaptor)
- BCR (BCR activator of RhoGEF and GTPase)
- BRAF (B-Raf proto-oncogene, serine/threonine kinase)
- CCND1 (cyclin D1)
- CD40 (CD40 molecule)
- CD40LG (CD40 ligand)
- CD79A (CD79a molecule)
- CDKN2A (cyclin dependent kinase inhibitor 2A)
- CDKN2B (cyclin dependent kinase inhibitor 2B)
- CDKN2C (cyclin dependent kinase inhibitor 2C)
- CKS1B (CDC28 protein kinase regulatory subunit 1B)
- CXCR4 (C-X-C motif chemokine receptor 4)
- FGFR3 (fibroblast growth factor receptor 3)
- FLT4 (fms related receptor tyrosine kinase 4)
- FRZB (frizzled related protein)
- HLA-A (major histocompatibility complex, class I, A)
- ICAM1 (intercellular adhesion molecule 1)
- IGH (immunoglobulin heavy locus)
- IL3 (interleukin 3)
- IL6 (interleukin 6)
- LDLRAP1 (low density lipoprotein receptor adaptor protein 1)
- MAFB (MAF bZIP transcription factor B)
- MDM2 (MDM2 proto-oncogene)
- MLH1 (mutL homolog 1)
- MUC16 (mucin 16, cell surface associated)
- MYC (MYC proto-oncogene, bHLH transcription factor)
- NCAM1 (neural cell adhesion molecule 1)
- NES (nestin)
- NSD2 (nuclear receptor binding SET domain protein 2)
- PCNA (proliferating cell nuclear antigen)
- PKD2L1 (polycystin 2 like 1, transient receptor potential cation channel)
- PLIN2 (perilipin 2)
- PSMB5 (proteasome 20S subunit beta 5)
- PTEN (phosphatase and tensin homolog)
- RASSF1 (Ras association domain family member 1)
- RB1 (RB transcriptional corepressor 1)
- RBM45 (RNA binding motif protein 45)
- SFRP1 (secreted frizzled related protein 1)
- SFRP5 (secreted frizzled related protein 5)
- SLC3A2 (solute carrier family 3 member 2)
- SOCS3 (suppressor of cytokine signaling 3)
- TMSB4X (thymosin beta 4 X-linked)
- TP53 (tumor protein p53)
- VEGFA (vascular endothelial growth factor A)
